Gene set: Tracheomalacia
Species: Homo sapiens
Database: Enrichr library GeDiPNet 2023
Set type: genes associated with a disease
Resource: http://gedipnet.bicnirrh.res.in/

Genes (24):
PAX3, PRRX1, LTBP4, HDAC4, ACTL6B, OPHN1, FAT4, FGFR2, ORC6, DCHS1, RAB3GAP2, BMPER, H3-3A, TRIM2, SNRPB, RPL5, AMER1, GMNN, ORC4, GNAS, HRAS, COL2A1, FLNB, ERF
